LIN37 (Homo sapiens): relations recorded in curated interaction databases

LIN37 interacts with ARID4B (BioGRID) [PMID 24981860]; B2M (IntAct) [PMID 17531812]; BCL11A (BioGRID) [PMID 24981860]; BCL11B (BioGRID) [PMID 24981860]; BPTF (BioGRID) [PMID 24981860]; BRMS1L (BioGRID) [PMID 24981860]; C17orf49 (BioGRID) [PMID 24981860]; CCNDBP1 (IntAct/BioGRID) [PMID 32296183]; CCNE1 (BioGRID) [PMID 33961781]; CDK2 (BioGRID) [PMID 25852190, 33961781]; CDK2AP1 (BioGRID) [PMID 24981860]; CDR2 (IntAct/BioGRID) [PMID 25416956]; CEP70 (IntAct/BioGRID) [PMID 25416956]; CHAF1A (BioGRID) [PMID 24981860]; CHAF1B (BioGRID) [PMID 24981860]; CHD3 (BioGRID) [PMID 24981860]; CHD4 (BioGRID) [PMID 24981860]; CHD5 (BioGRID) [PMID 24981860]; DDX39A (BioGRID) [PMID 32393512]; DPY30 (BioGRID) [PMID 24981860]; E2F4 (IntAct/BioGRID) [PMID 17531812, 17671431, 33961781]; E2F5 (BioGRID) [PMID 33961781]; EED (BioGRID) [PMID 24981860]; EWSR1 (BioGRID) [PMID 24999758]; EZH2 (BioGRID) [PMID 24981860].
LIN37 interacts with FOXM1 (IntAct/BioGRID) [PMID 25609649]; GATAD1 (BioGRID) [PMID 24981860]; GATAD2A (BioGRID) [PMID 24981860]; GATAD2B (BioGRID) [PMID 24981860]; H4C1 (IntAct/BioGRID) [PMID 17531812, 30804502]; H4C11 (IntAct/BioGRID) [PMID 17531812, 30804502]; H4C12 (IntAct/BioGRID) [PMID 17531812, 30804502]; H4C13 (IntAct/BioGRID) [PMID 17531812, 30804502]; H4C14 (IntAct/BioGRID) [PMID 17531812, 30804502]; H4C15 (IntAct/BioGRID) [PMID 17531812, 30804502]; H4C16 (IntAct/BioGRID) [PMID 17531812, 30804502]; H4C2 (IntAct/BioGRID) [PMID 17531812, 30804502]; H4C3 (IntAct/BioGRID) [PMID 17531812, 30804502]; H4C4 (IntAct/BioGRID) [PMID 17531812, 30804502]; H4C5 (IntAct/BioGRID) [PMID 17531812, 30804502]; H4C6 (IntAct/BioGRID) [PMID 17531812, 30804502]; H4C8 (IntAct/BioGRID) [PMID 17531812, 30804502]; H4C9 (IntAct/BioGRID) [PMID 17531812, 30804502]; HAT1 (BioGRID) [PMID 24981860]; HDAC2 (BioGRID) [PMID 24981860]; HJURP (BioGRID) [PMID 24981860]; HMGXB4 (BioGRID) [PMID 24981860]; HNF4A (IntAct/BioGRID) [PMID 35140242]; HNRNPA2B1 (IntAct) [PMID 17531812]; HSPA4 (BioGRID) [PMID 17671431].
LIN37 interacts with KIFC3 (IntAct/BioGRID) [PMID 25416956]; KRT31 (IntAct/BioGRID) [PMID 25416956]; KRT40 (IntAct/BioGRID) [PMID 25416956]; LIN52 (IntAct/BioGRID) [PMID 17531812, 17671431, 24981860, 26186194, 28514442, 30206359 and 1 more]; LIN54 (IntAct/BioGRID) [PMID 17531812, 17671431, 26186194, 28514442, 33961781]; LIN9 (IntAct/BioGRID) [PMID 17531812, 17671431, 24981860, 26186194, 28514442, 30206359 and 1 more]; LYPLA1 (BioGRID) [PMID 33961781]; LZTS2 (IntAct/BioGRID) [PMID 25416956]; MAGEA6 (IntAct/BioGRID) [PMID 25416956, 32296183]; MBD2 (BioGRID) [PMID 24981860]; MBD3 (BioGRID) [PMID 24981860]; MEOX2 (BioGRID) [PMID 32296183]; MRPL22 (BioGRID) [PMID 24981860]; MTA1 (BioGRID) [PMID 24981860]; MTA2 (BioGRID) [PMID 24981860]; MTA3 (BioGRID) [PMID 24981860]; MTF2 (BioGRID) [PMID 24981860]; MYBL1 (IntAct/BioGRID) [PMID 17531812, 26186194, 28514442, 33961781]; MYBL2 (IntAct/BioGRID) [PMID 17531812, 17671431, 24981860, 25917549, 26186194, 28514442 and 2 more]; MYC (IntAct/BioGRID) [PMID 30415952, 35140242]; MYL11 (IntAct) [PMID 17531812]; MYL12A (IntAct) [PMID 17531812]; OST4 (BioGRID) [PMID 35271311]; PARK7 (IntAct) [PMID 17531812]; PDAP1 (IntAct) [PMID 17531812].
LIN37 interacts with PDE4DIP (IntAct/BioGRID) [PMID 32296183]; PHF1 (BioGRID) [PMID 24981860]; PHF12 (BioGRID) [PMID 24981860]; PNMA1 (IntAct/BioGRID) [PMID 25416956]; PSTPIP1 (IntAct/BioGRID) [PMID 32296183]; PWWP2A (BioGRID) [PMID 24981860]; PYGB (BioGRID) [PMID 26186194]; RB1 (BIND) [PMID 15479636]; RBBP4 (IntAct/BioGRID) [PMID 17531812, 17671431, 24981860, 25917549, 26186194, 27705803 and 2 more]; RBL1 (BioGRID) [PMID 17671431, 33961781]; RBL2 (IntAct/BioGRID) [PMID 17531812, 17671431, 30206359, 33961781]; RPLP1 (IntAct) [PMID 17531812]; SAP130 (BioGRID) [PMID 24981860]; SAP30 (BioGRID) [PMID 24981860]; SCGB1D2 (IntAct/BioGRID) [PMID 28514442]; SHPRH (BioGRID) [PMID 24981860]; SIN3A (IntAct/BioGRID) [PMID 17531812, 24981860]; SIN3B (BioGRID) [PMID 24981860]; SMARCA1 (BioGRID) [PMID 24981860]; SMARCA5 (BioGRID) [PMID 24981860]; SUDS3 (BioGRID) [PMID 24981860]; SUZ12 (BioGRID) [PMID 24981860]; TESMIN (BioGRID) [PMID 33961781]; TEX11 (IntAct/BioGRID/HPRD) [PMID 16189514]; TFDP1 (IntAct/BioGRID) [PMID 17531812, 33961781].
LIN37 interacts with TFDP2 (IntAct/BioGRID) [PMID 17531812, 33961781]; TFIP11 (IntAct/BioGRID) [PMID 25416956]; TRAF1 (IntAct/BioGRID) [PMID 32296183]; TRIM54 (IntAct/BioGRID) [PMID 25416956]; TSNAX (IntAct) [PMID 17531812]; TUBB3 (BioGRID) [PMID 17671431]; XPO1 (BioGRID) [PMID 26673895]; ZNF219 (BioGRID) [PMID 24981860]; ZNF296 (BioGRID) [PMID 24981860]; ZNF512B (BioGRID) [PMID 24981860]; ZNF76 (IntAct/BioGRID) [PMID 32296183].
LIN37 is in a complex with E2F4 (IntAct/CORUM) [PMID 14681455, 17671431, 23842645, 35082292]; E2F5 (IntAct) [PMID 14681455, 23842645, 35082292]; FOXM1 (IntAct) [PMID 14681455, 22391450, 30224471, 32559189, 35082292]; LIN52 (IntAct/CORUM) [PMID 14681455, 17671431, 22391450, 23842645, 30224471, 32559189 and 1 more]; LIN54 (IntAct/CORUM) [PMID 14681455, 17671431, 22391450, 23842645, 30224471, 32559189 and 1 more]; LIN9 (IntAct/CORUM) [PMID 14681455, 17671431, 22391450, 23842645, 30224471, 32559189 and 1 more]; MYBL2 (IntAct/CORUM) [PMID 14681455, 17671431, 22391450, 30224471, 32559189, 35082292]; RBBP4 (IntAct/CORUM) [PMID 14681455, 17671431, 22391450, 23842645, 30224471, 32559189 and 1 more]; RBL1 (IntAct/CORUM) [PMID 14681455, 17671431, 23842645, 35082292]; RBL2 (IntAct/CORUM) [PMID 14681455, 17671431, 23842645, 35082292]; TFDP1 (IntAct) [PMID 14681455, 23842645, 35082292]; TFDP2 (IntAct) [PMID 14681455, 23842645, 35082292].